Organism: Homo sapiens
Source: Enrichr library Rare Diseases GeneRIF ARCHS4 Predictions
Set type: genes associated with a disease
Resource: https://www.ncbi.nlm.nih.gov/gene/about-generif

Genes (200):
ABCD1, ABL1, ABR, ADAM9, ADGRA2, AGAP3, AMOTL1, ANGPTL2, ANXA5, APLP2, APP, AQP1, ARHGAP31, ARHGEF10L, ARHGEF11, ARHGEF17, ASAP1, ATN1, ATRN, BACE2, BCAR1, BHLHE41, BMP1, BOK, BPNT2,
C1orf198, C1QC, CABLES1, CALU, CD276, CD63, CD81, CDC42BPB, CDC42EP1, CDK18, CENPB, CHPF, CLCN7, CLIC4, COL16A1, COL4A2, COL5A1, COPZ2, CRIM1, CRTAP, CSPG4, CSRP1, CTIF, CTNNA1, CTSB,
CTSD, CTSL, CTSZ, CUEDC1, CYFIP1, CYTH3, DAAM2, DAB2, DAB2IP, DDR2, DENND2B, EFEMP2, EMILIN1, ENG, EPAS1, EPB41L2, EPB41L3, EVC, FAM20C, FKBP10, FKBP9, FSTL1, GAA, GAS6, GNG12,
GNS, GPNMB, GSN, HDLBP, HEG1, HTRA1, ITGAV, ITGB5, ITPRIPL2, JCAD, KANK2, KIF13A, KIF1C, KIRREL1, KLF9, LAMA4, LAMB1, LAMB2, LAMC1, LAMP1, LHFPL2, LIMS2, LMNA, LRP1, LTBP2,
MAP3K6, MAP4, MEGF8, MLANA, MMP14, MPRIP, MRAS, MRC2, MTSS2, MXRA8, MYO1C, NACC2, NAGLU, NBL1, NCOR2, NDST1, NFE2L1, NFIX, NIBAN2, NID1, NOMO1, NOMO2, NRP2, NTN4, NUCB1,
OLFML2B, PALLD, PARVA, PCDHGC3, PDGFRB, PDXK, PHLDB1, PIP5K1C, PLEKHM2, PLOD1, PLOD3, PLXNB2, PLXND1, PMEL, PMP22, PRRX1, PTPRM, PXDC1, RAB11FIP5, RGL1, RHOQ, RPS6KA2, S100A1, SAMD4A, SASH1,
SCARB2, SCARF2, SDC2, SDF4, SEC61A1, SELENON, SERPINH1, SH3PXD2A, SH3PXD2B, SH3RF3, SIRPA, SKI, SLC12A4, SLC39A7, SLC4A2, SNX25, SNX33, SNX9, SORBS3, SORT1, SPARC, SPSB1, SPTBN1, SQSTM1, SYDE1,
SYNPO, TAOK2, TBC1D16, TEAD1, TIMP2, TMEM184B, TMEM51, TMEM63B, TNS1, TNS2, TNS3, TOM1L2, TOMM70, TSPAN4, TSPAN9, TTYH3, TYR, TYRP1, UACA, VAT1, ZBTB47, ZC3H7B, ZCCHC24, ZNF358, ZNF703

Set: Cataract congenital with microcornea or slight microphthalmia
